Organism: Homo sapiens
Source: miEAA, NPInter mature

microRNAs (31):
hsa-miR-26a-2-3p, hsa-miR-183-3p, hsa-miR-944, hsa-miR-556-3p, hsa-miR-10b-3p, hsa-miR-369-3p, hsa-miR-590-3p, hsa-miR-300, hsa-miR-4267, hsa-miR-200c-3p, hsa-miR-489-3p, hsa-miR-10a-3p, hsa-miR-1976, hsa-miR-935, hsa-miR-1297, hsa-miR-381-3p, hsa-miR-1301-3p, hsa-miR-4465, hsa-miR-26b-3p, hsa-miR-32-3p, hsa-miR-205-3p, hsa-miR-31-3p, hsa-miR-1206, hsa-miR-655-3p, hsa-miR-200b-3p,
hsa-miR-4277, hsa-miR-21-3p, hsa-miR-607, hsa-miR-126-3p, hsa-miR-141-3p, hsa-miR-429

microRNA set: HSPA13
